GO term: calcium:sodium antiporter activity
Species: Xenopus tropicalis
Database: Gene Ontology annotations
Description: Enables the transfer of a solute or solutes from one side of a membrane to the other according to the reaction: Ca2+(in) + Na+(out) = Ca2+(out) + Na+(in).
Identifier: GO:0005432
Synonyms: sodium/calcium exchanger
Parent terms: is a sodium ion transmembrane transporter activity; is a calcium:monoatomic cation antiporter activity
Child terms with annotated genes: calcium, potassium:sodium antiporter activity (6)
Aspect: molecular function
Evidence codes: IBA biological aspect of ancestor; IEA electronic annotation

Genes annotated directly: enables, IEA; IBA (4):
- LOC100487899 (sodium/calcium exchanger 1)
- slc8a1 (solute carrier family 8 (sodium/calcium exchanger), member 1)
- slc8a2 (solute carrier family 8 member A2)
- slc8a3 (solute carrier family 8 (sodium/calcium exchanger), member 3)

Further genes annotated to more specific terms (6):
- slc24a2 (solute carrier family 24 member 2)
- inhbc (inhibin subunit beta C)
- slc24a3 (solute carrier family 24 (sodium/potassium/calcium exchanger), member 3)
- slc24a5 (solute carrier family 24 member 5)
- slc24a1 (solute carrier family 24 member 1)
- slc24a4 (solute carrier family 24 member 4)
